Organism: Schizosaccharomyces pombe
Source: Gene Ontology annotations
Aspect: biological process
Evidence codes: TAS traceable author statement

Genes annotated directly (1):
- azr1 (type 2C protein phosphatase Azr1): involved in, TAS PMID:23940037

GO term: positive regulation of ubiquinone biosynthetic process
Any process that activates or increases the frequency, rate or extent of ubiquinone biosynthetic process.
Identifier: GO:1904775
Synonyms: positive regulation of coenzyme Q biosynthesis; positive regulation of coenzyme Q biosynthetic process; positive regulation of ubiquinone anabolism; positive regulation of ubiquinone biosynthesis; positive regulation of ubiquinone formation; positive regulation of ubiquinone synthesis
Parent terms: is a positive regulation of biosynthetic process; is a regulation of ubiquinone biosynthetic process; is a positive regulation of small molecule metabolic process
Regulates: positively regulates ubiquinone biosynthetic process
